Curated Gene Ontology annotations of one organism
Evidence codes: EXP inferred from experiment; ISS sequence or structural similarity

extracellular region (cellular component, GO:0005576)
- P83554 (Viscotoxin-C1): located in, EXP PMID:14580196
- THI2.1 (Viscotoxin-A3): located in, EXP PMID:5719166
- THI2.4 (Viscotoxin-1-PS): located in, EXP PMID:4417993
- THI2.2 (Viscotoxin-B): located in, EXP PMID:5568678
- THI2.3 (Viscotoxin-A2): located in, EXP PMID:5035954

rRNA N-glycosylase activity (molecular function, GO:0030598)
- Q6ITZ3 (Beta-galactoside-specific lectin 4): enables, ISS
- Q6H266 (Beta-galactoside-specific lectin 2): enables, ISS

Organism: Viscum album
